Organism: Caenorhabditis elegans
Source: WormBase phenotype annotations
Further genes annotated only to more specific terms: 10250

Genes whose perturbation gives this phenotype (28):
- gei-15 (GEX Interacting protein): (allele) WBPaper00033444
- rol-6 (Cuticle collagen rol-6): (allele) WBPaper00033444
- dhs-28 (Ketoreductase domain-containing protein): (allele) WBPaper00033444
- icl-1 (Malate synthase): (allele) WBPaper00033444
- daf-22 (Non-specific lipid-transfer protein-like 2): (allele) WBPaper00033444
- F46F11.7 (Tenascin): (allele) WBPaper00033444
- pab-2 (Polyadenylate-binding protein): (allele) WBPaper00033444
- unc-50 (Protein unc-50): (allele) WB:WBVar00143101
- sqt-2 (Nematode cuticle collagen N-terminal domain-containing protein): (allele) WBPaper00033444
- klp-6 (Kinesin-like protein): (allele) WBPaper00065968
- cey-4 (CSD domain-containing protein): (allele) WBPaper00033444
- cpi-1 (Cystatin cpi-1): (allele) WBPaper00033444
- cyp-37A1 (CYtochrome P450 family): (allele) WBPaper00033444
- mtl-2 (Metallothionein-2): (allele) WBPaper00033444
- nkb-3 (Sodium/potassium-transporting ATPase subunit beta;putative sodium/potassium-transporting ATPase subunit beta-3): (allele) WBPaper00033444
- acdh-1 (Short/branched chain specific acyl-CoA dehydrogenase, mitochondrial): (allele) WBPaper00033444
- fat-2 (Delta(12) fatty acid desaturase fat-2;Fatty acid desaturase): (allele) WBPaper00033444
- gld-1 (Female germline-specific tumor suppressor gld-1): (allele) WBPaper00033444
- elo-5 (Long chain fatty acid elongase 5): (allele) WBPaper00033444
- hsp-12.6 (SHSP domain-containing protein): (allele) WBPaper00033444
- T08G5.1 (Titin): (allele) WBPaper00033444
- dpy-14 (Nematode cuticle collagen N-terminal domain-containing protein): (allele) WBPaper00033444
- nuo-1 (NADH dehydrogenase): (RNAi) WBPaper00028429
- cey-2 (CSD domain-containing protein): (allele) WBPaper00033444
- itsn-1 (Intersectin-1;SH3 domain-containing protein): (allele) WBPaper00031546
- dpy-17 (Cuticle collagen dpy-17): (allele) WBPaper00033444
- C23H5.8 (BURP domain-containing protein;Reelin domain-containing protein;uncharacterized protein): (allele) WBPaper00033444
- ctl-1 (Catalase-2): (allele) WBPaper00033444

Phenotype: physiology phenotype
Animals exhibit variations in any physical or chemical process required for the cell, tissue, organ system or organism to carry out its normal functions and activities or be able to perceive and respond to stimuli compared to control animals.
Identifier: WBPhenotype:0000519
Synonyms: physiology abnormal; physiology variant
Parent terms: is a nematode phenotype
Child terms with annotated genes: behavior phenotype (3312); development phenotype (7005); cell physiology phenotype (3168); organ system physiology phenotype (4392); organism physiology phenotype (7197); developmental pigmentation variant (111); pericellular component physiology phenotype (152); electrophysiology phenotype (62); cytoskeleton organization biogenesis variant (356); nuclear envelope breakdown variant (12); vesicle organization variant (378); cell adhesion variant (4); population fitness phenotype (44)
